Organism: Homo sapiens
Source: ChEA3 tissue library, colon
Content: genes co-expressed with the factor in samples of this tissue

Co-expressed genes (300):
NDRG2, GGT6, TMEM238L, TMPRSS4, FAAH, ELMO3, PLA2G10, LPCAT4, CES2, LPAR5, TUBAL3, SLC26A6, CLYBL, TSPAN7, TLDC2, SPDEF, NAAA, AP1M2, SMIM22, MGST2, VPS37B, SLC25A20, DHRS7B, NOXO1, SDCBP2,
OAF, CES3, TMEM53, SMPDL3A, CIB1, FUT3, MARK2, EFNA4, SLC67A1-AS, FRMD1, MPC1, HRCT1, DECR2, IGSF8, DPP3, GDPD2, DEGS2, ACOX3, MUC20, VRK3, PPIC, BLNK, C1QTNF12, COX8A, ATP5PO,
ABCC6P1, SLC25A38, MAIP1, BTNL3, RMDN2, NCBP2AS2, AC009014.3, SDHAP1, ACSF2, LAD1, OCEL1, POLE4, CREB3L4, LMBRD1, RWDD3, ARV1, VAMP8, BOLA2B, CTSA, HINT2, NDUFC1, UQCR10, CHMP2B, LNX1, ACAA2,
RP11-1021N1.1, SPTSSA, BCKDHA, SAMD13, WASL, DHRSX, TIMM10B, SCGB2A1, LRIG3, SIGIRR, FAHD1, NDUFB2, CNGA1, GAPDHP2, TPM3P1, GPR108, KRTCAP3, ENTPD8, NUDT8, COX16, OCIAD2, IMP3, RNASEL, DHRS7, SLC52A3,
MIR1199, ERN2, LGMN, SH3BP1, RNF181, SMUG1, TMT1B, MB, GLYCTK, CRACDL, WFDC2, CDHR5, GAPDHP40, SLC39A4, UQCRC1, PRMT7, DCTPP1, COX6B2, SLC25A5, IL32, MOGAT2, SELENOS, FAM120AOS, ENTPD6, IL17RE,
CRBN, SDHA, COX7A2, C15orf61, CNPPD1, FA2H, RP11-599B13.6, RPL36AL, CLVS1, PRRT3, WDR20, HSD17B10, RAB19, DELE1, SPSB1, SH3RF2, PDK2, SUMF1, ATP5MG, FHIP1B, C11orf52, ETFDH, PCSK1N, RIOK3, MVP,
NEURL1, RABAC1, HEPACAM2, TFF3, IKBKB, FDX1, TMEM238, CNKSR1, PBLD, NUDT22, AC096664.1, AGMAT, RP5-862P8.3, XYLB, SHPK, R3HCC1L, TMEM126A, GAPDHP63, RAB40B, EPN3, LEMD3, CRB3, PNPLA7, CLCA4, PRR34,
PMS2P7, AGPAT2, CFDP1, ADCK5, CD58, METTL25, RP11-80H18.3, SIK3, ZSWIM4, KRTCAP2, NOG, IL2RG, TZMP1, COX7B, HGH1, WDR48, TMEM11, MED31, RABL3, ATG5, DDC, ACBD3, CCL15, RPS15AP6, ANXA2P2,
ING2, IL9R, KRT8P34, BSG, CHDH, SPINK2, LRPAP1, IGKV1-12, FN3K, MFSD6L, KRT8P7, C6orf136, CASP9, THAP7, PEX11G, LTC4S, PTGDR, MYL12B, MICOS13, MED29, PTGER2, RPP25, HEATR3, ABI3, MRPS6,
TMED9, IFI27L2, SENP8, SNAP23P1, TP53INP2, CTB-134H23.3, CCDC107, ZNF69, SCAMP2, GPRC5C, RP5-878I13.1, PDHB, TMX2-CTNND1, POLD4, PLSCR1, PDCL, KIAA0513, SLC44A1, ELOB, KRT84, NXPE2, AIFM3, GOLGA2P10, RP11-16L9.1, CYC1,
C19orf25, SP2, RCE1, AGK, IL1R2, DTX2P1, SPR, STBD1, AAMP, HIC1, MON1B, PROM2, ZFP3, IDH3A, FMOD, IL10RB, PRIMPOL, LHPP, KRT18P31, SMAGP, TMEM125, DEDD, ATP6V1G1, RBM45, CC2D1A,
PCDH20, HECTD3, WDFY1, TMEM234, ASTE1, MED30, PPP1R16A, LRRC47, MTCO1P15, GJB1, ZDHHC13, SPIN2B, RNF186, GABARAP, SH3GLB2, RAD52, KRT18P34, IGHMBP2, KLHL32, SDR39U1, TEFM, RORC, OTOP2, KRT8P43, PGCKA1

Transcription factor: FOXD2 (forkhead box D2)
